CPA5 (Homo sapiens): relations recorded in MSigDB transcription factor motif sets

CPA5 has its expression controlled by LHX3; MAZ; MEIS1; VSX1.